Compound: 3erk
Species: Homo sapiens
Database: DSigDB
Evidence: kinase inhibitor profiling, Roche panel

Targets (2):
- CSNK1A1 (casein kinase 1 alpha 1): Ki 12.5893 nM
- CSNK1D (casein kinase 1 delta): Ki 12.5893 nM
